Set: D-Myo-Inositol-1,4,5-Triphosphate
Species: Homo sapiens
Database: Harmonizome dataset DrugBank Drug Targets
Link: http://www.drugbank.ca/drugs/DB03401
Set type: drug
Association: protein-drug associations by manual literature curation
Measurement: association by literature curation

Genes (7):
- CYTH2 (cytohesin 2)
- EPN1 (epsin 1)
- ITPKA (inositol-trisphosphate 3-kinase A)
- ITPR1 (inositol 1,4,5-trisphosphate receptor type 1)
- PLCD1 (phospholipase C delta 1)
- RDX (radixin)
- SPTBN1 (spectrin beta, non-erythrocytic 1)
